Organism: Caenorhabditis elegans
Source: Alliance of Genome Resources disease annotations
Evidence codes: IEA electronic annotation

Associated genes (4):
- tni-1 (Troponin I 1): implicated via orthology, IEA based on TNNI2 (Hsa)
- tni-3 (Troponin I 3): implicated via orthology, IEA based on TNNI2 (Hsa)
- tni-4 (Troponin I 4): implicated via orthology, IEA based on TNNI2 (Hsa)
- unc-27 (Troponin I 2): implicated via orthology, IEA based on TNNI2 (Hsa)

Disease: distal arthrogryposis type 2B1
A distal arthrogryposis type 2B that has material basis in heterozygous mutation in the TNNI2 gene on chromosome 11p15.5.
Identifier: DOID:0111600
Synonyms: DA2B1; TNNI2-related condition
Parent terms: is a autosomal dominant disease; is a distal arthrogryposis type 2B
